Organism: Mus musculus
Source: Rat Genome Database disease ontology annotations (part 1 of 2)
Evidence codes: IAGP association of genotype and phenotype; ISO sequence orthology

Genes annotated directly (287):
- Tcof1: ISO from ClinVar PMID:25741868
- Sdha: ISO from ClinVar PMID:25741868
- Wdr36: ISO from ClinVar PMID:25741868
- Itga7: ISO from ClinVar PMID:24033266
- Iqsec2 (IQ motif and Sec7 domain 2): ISO from ClinVar PMID:17576681
- Dcdc2a (doublecortin domain containing 2a): ISO from ClinVar PMID:28492532
- Dnah11: ISO from ClinVar PMID:24033266
- Sbds: ISO from ClinVar PMID:12496757
- Ndufs4: ISO from ClinVar PMID:28492532
- Cd36: ISO from ClinVar PMID:25741868
- Gpd1: ISO from ClinVar PMID:28492532
- Pdgfra: ISO from ClinVar PMID:20169295
- Diaph3: ISO from ClinVar PMID:17576681
- Cr2: ISO from ClinVar PMID:28492532
- Snx10: ISO from ClinVar PMID:25741868
- Usp9x: ISO from ClinVar PMID:25741868
- Pum1: ISO from ClinVar PMID:25741868
- Col4a1: ISO from ClinVar PMID:25741868
- Pigt: ISO from ClinVar PMID:25741868
- Ndufs2: ISO from ClinVar PMID:17576681
- Nod2: ISO from ClinVar PMID:11875755
- Mrpl3: ISO from ClinVar PMID:25741868
- Bgn: ISO from ClinVar PMID:25741868
- Pomt1: ISO from ClinVar PMID:18414213
- Cd46: ISO from ClinVar PMID:25741868
- Dmd: ISO from ClinVar PMID:16077730
- Acsf3: ISO from ClinVar PMID:28492532
- Usp18: ISO from ClinVar PMID:25741868
- Sos1: ISO from ClinVar PMID:10675333
- Tbc1d8b: ISO from ClinVar PMID:25741868
- Lrp5 (low density lipoprotein receptor-related protein 5): ISO from ClinVar PMID:15024691
- Cog2: ISO from ClinVar PMID:25741868
- Fancb: ISO from ClinVar PMID:28492532
- Aars2: ISO from ClinVar PMID:25741868
- Pcca: ISO from ClinVar PMID:28492532
- Eif4g1: ISO from ClinVar PMID:25741868
- Ttn: ISO from ClinVar PMID:23861362
- F13a1 (coagulation factor XIII, A1 subunit): ISO from ClinVar PMID:16543965
- Tmem67 (transmembrane protein 67): ISO from ClinVar PMID:17160906
- Cd101: ISO from ClinVar PMID:25741868
- Ids: ISO from ClinVar PMID:10215411
- Rab3gap2: ISO from ClinVar PMID:25741868
- Pgap1: ISO from ClinVar PMID:25741868
- Whrn: ISO from ClinVar PMID:24033266
- Zfyve27: ISO from ClinVar PMID:16826525
- Ddx3x: ISO from ClinVar PMID:22722829
- Pole: ISO from ClinVar PMID:25741868
- Ogdh: ISO from ClinVar PMID:28492532
- P3h1: ISO from ClinVar PMID:25741868
- Ehmt1 (euchromatic histone methyltransferase 1): ISO from ClinVar PMID:25741868
- Washc5: ISO from ClinVar PMID:25741868
- Rbbp8: ISO from ClinVar PMID:16199547
- G6pdx: ISO from ClinVar PMID:18066402
- Itsn2: ISO from ClinVar PMID:28492532
- Dync2i2: ISO from ClinVar PMID:28492532
- Porcn: ISO from ClinVar PMID:17546030
- Hydin: ISO from ClinVar PMID:25741868
- Pcx: ISO from ClinVar PMID:23973720
- Gpt2 (glutamic pyruvate transaminase (alanine aminotransferase) 2): ISO from ClinVar PMID:25741868
- Pigg: ISO from ClinVar PMID:25741868
- Spg11: ISO from ClinVar PMID:19466474
- Polr3a: ISO from ClinVar PMID:25741868
- Flt4: ISO from ClinVar PMID:25741868
- F8: ISO from ClinVar PMID:16786531
- Sptan1: ISO from ClinVar PMID:25741868
- Nfatc1: ISO from ClinVar PMID:25741868
- Tbce: ISO from ClinVar PMID:16199547
- Vhl: ISO from ClinVar PMID:10102622
- Igsf1: ISO from ClinVar PMID:28492532
- Bmp1: ISO from ClinVar PMID:28492532
- Eln: ISO from ClinVar PMID:11175284
- Atp6v0a4: ISO from ClinVar PMID:25741868
- Dnajb11: ISO from ClinVar PMID:25741868
- Mag (myelin-associated glycoprotein): ISO from ClinVar PMID:25741868
- Mbd4: ISO from ClinVar PMID:25741868
- Pdha1: ISO from ClinVar PMID:21914562
- Coasy (Coenzyme A synthase): ISO from ClinVar PMID:25741868
- Flna: ISO from ClinVar PMID:28492532
- Slc37a4: ISO from ClinVar PMID:28492532
- Ofd1: ISO from ClinVar PMID:28492532
- Mccc2: ISO from ClinVar PMID:16835865
- Pts: ISO from ClinVar PMID:11438997
- Slc9a6: ISO from ClinVar PMID:25741868
- Dld: ISO from ClinVar PMID:25741868
- Il1rapl1: ISO from ClinVar PMID:28492532
- Spink1: ISO from ClinVar PMID:10691414
- Agl: ISO from ClinVar PMID:17576681
- Cacna1s: ISO from ClinVar PMID:25741868
- Gria3: ISO from ClinVar PMID:28492532
- Rps6ka3: ISO from ClinVar PMID:10094187
- Nedd4l: ISO from ClinVar PMID:25741868
- Dbt: ISO from ClinVar PMID:25741868
- Myh11: ISO from ClinVar PMID:25741868
- Clcn4: ISO from ClinVar PMID:25741868
- Atrn: ISO from ClinVar PMID:25741868
- Plxna3: ISO from ClinVar PMID:25741868
- Rtn2 (reticulon 2 (Z-band associated protein)): ISO from ClinVar PMID:25741868
- Ikbkb (inhibitor of kappaB kinase beta): ISO from ClinVar PMID:28492532
- Kdm5c (lysine demethylase 5C): ISO from ClinVar PMID:28492532
- Cask: ISO from ClinVar PMID:25741868
- Sec24d: ISO from ClinVar PMID:25741868
- Rars2: ISO from ClinVar PMID:16199547
- Scn2a (sodium channel, voltage-gated, type II, alpha): ISO from ClinVar PMID:25741868
- Robo1: ISO from ClinVar PMID:25741868
- Pdgfrb (platelet derived growth factor receptor, beta polypeptide): ISO from ClinVar PMID:25741868
- Mfap5: ISO from ClinVar PMID:25741868
- Dscaml1: ISO from ClinVar PMID:25741868
- Tlr3: ISO from ClinVar PMID:25741868
- Mme: ISO from ClinVar PMID:25741868
- Smarcal1: ISO from ClinVar PMID:25741868
- Plg: ISO from ClinVar PMID:25741868
- Kif26b: ISO from ClinVar PMID:25741868
- Rigi (RNA sensor RIG-I): ISO from ClinVar PMID:25741868
- Tbc1d24: ISO from ClinVar PMID:24033266
- Ndufv3: ISO from ClinVar PMID:24033266
- Diaph1 (diaphanous related formin 1): ISO from ClinVar PMID:28492532
- Stat3: ISO from ClinVar PMID:16199547
- Pccb: ISO from ClinVar PMID:25741868
- Uchl1: ISO from ClinVar PMID:25741868
- Cplane1: ISO from ClinVar PMID:25741868
- Birc2: ISO from ClinVar PMID:25741868
- Tsc2 (TSC complex subunit 2): ISO from ClinVar PMID:24033266
- Hcfc1 (host cell factor C1): ISO from ClinVar PMID:28492532
- Nlrp1a: ISO from ClinVar PMID:25741868
- Cntn6 (contactin 6): ISO from ClinVar PMID:25741868
- Dpyd: ISO from ClinVar PMID:10071185
- Flcn: IAGP from MouseDO; ISO from ClinVar PMID:12204536
- Utp4: ISO from ClinVar PMID:28492532
- Cdkl5: ISO from ClinVar PMID:28492532
- Map3k6: ISO from ClinVar PMID:25741868
- Slit2: ISO from ClinVar PMID:25741868
- Vps33a: ISO from ClinVar PMID:25741868
- Rnaseh2c: ISO from ClinVar PMID:25500883
- Cybb: ISO from ClinVar PMID:16199547
- Hk1: ISO from ClinVar PMID:25741868
- Eogt: ISO from ClinVar PMID:25741868
- Bbs5 (Bardet-Biedl syndrome 5): ISO from ClinVar PMID:25741868
- Mtm1: ISO from ClinVar PMID:10063835
- Ocrl: ISO from ClinVar PMID:25741868
- Clcnkb: ISO from ClinVar PMID:11102542
- Pls3: ISO from ClinVar PMID:25741868
- Cep63: ISO from ClinVar PMID:18414213
- Phyh: ISO from ClinVar PMID:14974078
- Lrba: ISO from ClinVar PMID:25741868
- Pkhd1: ISO from ClinVar PMID:12874454
- Nfat5: ISO from ClinVar PMID:28492532
- Ccdc88c: ISO from ClinVar PMID:18414213
- Depdc5: ISO from ClinVar PMID:25741868
- Akt1 (Akt serine/threonine kinase 1): ISO from ClinVar PMID:25741868
- Acot9: ISO from ClinVar PMID:25741868
- Lct: ISO from ClinVar PMID:25741868
- Taf1: ISO from ClinVar PMID:25741868
- Ndufaf5: ISO from ClinVar PMID:16199547
- Col6a5: ISO from ClinVar PMID:25741868
- Dnajc13: ISO from ClinVar PMID:25741868
- Smarca2 (SWI/SNF related BAF chromatin remodeling complex subunit ATPase 2): ISO from ClinVar PMID:22366787
- Tmem70: ISO from ClinVar PMID:17576681
- Por: ISO from ClinVar PMID:28492532
- Clpb (ClpB caseinolytic peptidase B): ISO from ClinVar PMID:25741868
- Piga (phosphatidylinositol glycan anchor biosynthesis, class A): ISO from ClinVar PMID:10087994
- Dsg2: ISO from ClinVar PMID:25741868
- Col6a3: ISO from ClinVar PMID:24033266
- Med12: ISO from ClinVar PMID:25741868
- Trappc9: ISO from ClinVar PMID:25741868
- Ptgs1: ISO from ClinVar PMID:25741868
- Tcn2: ISO from ClinVar PMID:25741868
- Map3k7: ISO from ClinVar PMID:28492532
- Pacs2: ISO from ClinVar PMID:25741868
- Abca1 (ATP-binding cassette, sub-family A member 1): ISO from ClinVar PMID:15935359
- Prkra: ISO from ClinVar PMID:25741868
- Brwd3: ISO from ClinVar PMID:30628072
- C1qc: ISO from ClinVar PMID:25741868
- Mlh1: ISO from ClinVar PMID:25741868
- Egf: ISO from ClinVar PMID:25741868
- Trp53: ISO from ClinVar PMID:16199547
- Col6a2: ISO from ClinVar PMID:15689448
- Mpzl2: ISO from ClinVar PMID:25741868
- Col4a2: ISO from ClinVar PMID:25741868
- Sigmar1: ISO from ClinVar PMID:16199547
- Zfyve26: ISO from ClinVar PMID:25741868
- Taf15: ISO from ClinVar PMID:25741868
- Wdr1: ISO from ClinVar PMID:28492532
- Lama5: ISO from ClinVar PMID:25741868
- Col4a6: ISO from ClinVar PMID:25741868
- Cox20 (cytochrome c oxidase assembly protein 20): ISO from ClinVar PMID:28492532
- Ctnna1: ISO from ClinVar PMID:28492532
- Notch1: ISO from ClinVar PMID:15472075
- Acsl4: ISO from ClinVar PMID:25741868
- Dctn1 (dynactin 1): ISO from ClinVar PMID:19506225
- Septin9: ISO from ClinVar PMID:25741868
- Coq8a (coenzyme Q8A): ISO from ClinVar PMID:26467025
- Ogt: ISO from ClinVar PMID:18818698
- Hnf1a: ISO from ClinVar PMID:10027594
- Cpt1a: ISO from ClinVar PMID:17576681
- Snap25: ISO from ClinVar PMID:25741868
- Ptpro: ISO from ClinVar PMID:25741868
- Bcor: ISO from ClinVar PMID:28492532
- Fat1: ISO from ClinVar PMID:25741868
- Cdc14a: ISO from ClinVar PMID:24033266
- Cul4b: ISO from ClinVar PMID:28492532
- Irf6: ISO from ClinVar PMID:19449419
- Ccm2: ISO from ClinVar PMID:25741868
- Pex5 (peroxisomal biogenesis factor 5): ISO from ClinVar PMID:25741868
- Myo3a (myosin IIIA): ISO from ClinVar PMID:24033266
- Atp6ap2 (ATPase, H+ transporting, lysosomal accessory protein 2): ISO from ClinVar PMID:28492532
- Kank1 (KN motif and ankyrin repeat domains 1): ISO from ClinVar PMID:25741868
- Sp110: ISO from ClinVar PMID:25741868
- Casz1: ISO from ClinVar PMID:25741868
- Gjb2: ISO from ClinVar PMID:12792423
- Prkdc: ISO from ClinVar PMID:25741868
- Mecom: ISO from ClinVar PMID:25741868
- Phykpl: ISO from ClinVar PMID:25741868
- Col6a1: ISO from ClinVar PMID:25741868
- Vps13a: ISO from ClinVar PMID:25741868
- Il2rg: ISO from ClinVar PMID:17576681
- Anxa11: ISO from ClinVar PMID:25741868
- Rpgr: ISO from ClinVar PMID:15364249
- Mylk2 (myosin, light polypeptide kinase 2, skeletal muscle): ISO from ClinVar PMID:28492532
- Pnpla8: ISO from ClinVar PMID:25741868
- Ubr4: ISO from ClinVar PMID:25741868
- Homer2: ISO from ClinVar PMID:25741868
- Clcn2: ISO from ClinVar PMID:15505175
- Dnase1l3: ISO from ClinVar PMID:25741868
- Kdm6a: ISO from ClinVar PMID:16199547
- Insl3: ISO from ClinVar PMID:25741868
- Xk: ISO from ClinVar PMID:25741868
- Col4a5: ISO from ClinVar PMID:10094548
- Sh2d1a: ISO from ClinVar PMID:11049992
- Trak1: ISO from ClinVar PMID:28492532
- Esco2: ISO from ClinVar PMID:25741868
- Pex1: ISO from ClinVar PMID:25741868
- Nsmf: ISO from ClinVar PMID:25741868
- Cfap418: ISO from ClinVar PMID:28492532
- Myh7: ISO from ClinVar PMID:24033266
- Rnaseh1: ISO from ClinVar PMID:25741868
- Dock8: ISO from ClinVar PMID:24033266
- Nprl3: ISO from ClinVar PMID:25741868
- Arhgef9: ISO from ClinVar PMID:28492532
- Sema3c: ISO from ClinVar PMID:25741868
- Gk (glycerol kinase): ISO from ClinVar PMID:25741868
- Ntrk1: ISO from ClinVar PMID:25741868
- Ap5z1: ISO from ClinVar PMID:25741868
- Xrcc4: ISO from ClinVar PMID:28492532
- Vps13b: ISO from ClinVar PMID:16648375
- Tnni3: ISO from ClinVar PMID:25741868
- Pex26: ISO from ClinVar PMID:25741868
- Nexmif: ISO from ClinVar PMID:17576681
- Phka1: ISO from ClinVar PMID:15637709
- Ank2: ISO from ClinVar PMID:25741868
- Cldn19: ISO from ClinVar PMID:25741868
- Pten: ISO from ClinVar PMID:17873119
- Otc: ISO from ClinVar PMID:17565723
- Pbrm1: ISO from ClinVar PMID:25741868
- Wac: ISO from ClinVar PMID:25741868
- Dync2h1: ISO from ClinVar PMID:24033266
- Ext1: ISO from ClinVar PMID:25741868
- Kit: ISO from ClinVar PMID:25741868
- Drc4: ISO from ClinVar PMID:28492532
- Hadhb: ISO from ClinVar PMID:25741868
- Phka2: ISO from ClinVar PMID:32387637
- Hnf1b: ISO from ClinVar PMID:10672455
- Lyst: ISO from ClinVar PMID:24033266
- Ndrg1: ISO from ClinVar PMID:25741868
- Gldc: ISO from ClinVar PMID:25741868
- Vps33b: ISO from ClinVar PMID:25741868
- Phgdh: ISO from ClinVar PMID:25741868
- Notch3: ISO from ClinVar PMID:20038773
- Suox: ISO from ClinVar PMID:25741868
- Upf3b: ISO from ClinVar PMID:25741868
- Slc39a7: ISO from ClinVar PMID:25741868
- Nus1: ISO from ClinVar PMID:28492532
- Npc1: ISO from ClinVar PMID:25741868
- Acox1: ISO from ClinVar PMID:28492532
- Sec63: ISO from ClinVar PMID:25741868
- Wfs1: ISO from ClinVar PMID:25741868
- Dnmt1: ISO from ClinVar PMID:25741868
- Frem1: ISO from ClinVar PMID:25741868
- Hbb-b1: ISO from ClinVar PMID:15008262
- Ppib: ISO from ClinVar PMID:25741868
- Cpt2: ISO from ClinVar PMID:10090476
- Actn4: ISO from ClinVar PMID:25741868
- P3h2: ISO from ClinVar PMID:28492532
- Cntnap2: ISO from ClinVar PMID:18414213
- Lss: ISO from ClinVar PMID:25741868
- Pde6b: ISO from ClinVar PMID:25741868
- Otof: ISO from ClinVar PMID:19250381
- Gabrg2: ISO from ClinVar PMID:17576681

Genes annotated directly: ISO from ClinVar (4668):
Rsrc1, Resf1, Eif3i, Cpne3, Nucb1, Pkn2, Tnfsf8, Lair1, Bbs1, Raf1, Cd2ap, Stk11ip, Osbpl1a, Cnih2, Bnip1, Dync1li1, Cep350, Arl16, Glra2, Ccnb1, Twist2, Kmt2c, Sall1, Tmtc3, Lbr,
Tnfrsf11a, Lats1, Icam1, Erap1, Gabarap, Cacna1d, Timd4, Umodl1, Tnfrsf21, Aurka, Slc25a14, Sec31a, Ctdp1, Prpf3, Asb2, Dock11, Mest, Glcci1, Ireb2, Chd5, Abi2, Ccser1, Nfatc2ip, Ptk2, Heatr3,
Pex5l, Tmem98, Fasn, Arhgap39, Ncam1, Tnc, Tenm4, Asmt, Pxdn, Rmnd5b, Daglb, Mtmr7, Fcamr, Bcr, Brpf3, Reps2, Tspan9, Gak, Ttll7, Gpr143, Ifngr1, Unc45a, Pnn, Dbx1, Slc7a9,
Shmt2, Man2c1, Rs1, Psme3, Tab2, Thoc6, Zmat2, Arvcf, Drc3, Men1, Bmp15, Gramd2b, Gnaq, Mfap2, Tmem260, Tceal3, Bsg, Sash1, Nlgn3, Rab3a, Ublcp1, Gli1, Napepld, Tm9sf4, Klhl13,
Igsf21, Prkcd, Gabarapl2, Hdac5, Erp44, Syp, Ccndbp1, Uggt2, Tbc1d25, Ankle2, Kif4, Dolpp1, Kmt5c, Tmprss4, Sp4, Dnm1l, Agpat4, Prss23, Urod, Satb1, Tgs1, Cwc27, Smc3, Ints13, Minpp1,
Asic3, Abtb3, Usp40, Acrbp, Nxf3, Wdr35, Htra1, Col1a1, Ociad1, Ndufb8, Plpp1, Dcx, Cbx7, Sf1, Il15, Dynlt5, Zfp282, Dhx9, Fam217a, Safb, P3h3, Dhx35, P2ry10, Gpm6a, Prpf6,
Fgd6, Notch2, Creb1, Dzip3, Pdcd6ip, Akap6, Ptpn18, Rcbtb2, Muc20, Fer, Gas2l1, 4933427D14Rik, Ptges2, Gfod2, Tapbpl, Zfhx3, Hsf1, Snx4, Mbnl3, Pde4b, Mrpl18, Phldb1, Nek6, Tbc1d15, Glrx5,
Map4k2, Casp2, Hipk2, Virma, Dchs2, Timm17b, Herc1, Inpp5j, Ttf2, Ddb1, Yeats4, Plpbp, Mrpl30, Cdc50a, Lhx6, Dst, Zbtb34, Pck1, Cep120, Vtcn1, Nsun4, Brwd1, Ikbkg, Rps6ka6, Arrb1,
Edem1, Etnk2, Eef1d, Pidd1, Snai1, Zfp268, Zmym4, Smg5, Xpr1, Mical2, Ppm1g, Pycr3, Edc4, Zfp618, Zfp280c, Rpl24, Lman1, Sdad1, Azin2, Arhgap15, Slc17a2, Agps, Crybg1, Zfp36, Cldnd1,
Csrp1, Fcgr4, Lyar, Cfi, Impact, Hnrnpl, Tbc1d9, Cfl1, Hmgn5, Map3k2, Tkfc, Appl1, Sdr39u1, Sfxn4, Ttc5, Arhgef6, Psme4, Tsc1, Ubxn1, Dlc1, Iqsec1, Magohb, Itk, Cntn4, Ctnnb1,
Rnf19a, Aph1a, Uty, Usp8, Dph1, Dido1, Ifi27, Crabp2, Lims1, Ephb3, Gabbr2, Col9a2, Sema6b, Micu3, Abcb6, Sinhcaf, Las1l, Ralgapb, Pacs1, Btk, Mbd1, Ube3c, Hnmt, Slc4a1, Arap1,
Mrps18a, Necab3, Ric1, Gramd1a, Anln, Atrx, Clasp2, Fkbp1b, Stap2, Zfp414, Atp6v1b2, Psap, Vmn2r17, Copb1, Tulp4, Gcnt1, Etfdh, Ak9, Srsf4, Stoml1, Ndnf, Birc6, Dynlt1b, Fgfr1, Ralgapa2,
Mcc, Acbd4, Hepacam2, Mfap3, Tmem120a, Vstm4, Rabgap1, Usp38, Fam177a, Slc35f6, Rgs7, Dcdc5, Plrg1, Pdcd11, Tesmin, Ltv1, Bmp2k, Dock1, Shtn1, Sparc, Mageb16-ps1, Tonsl, Tmbim4, Nrbp2, Ogfod3,
Zfp69, Ascc1, Cadps, Actr1a, Pigo, Mtmr14, Klf2, Exosc8, Tmco1, Xpnpep1, Slc1a5, Glrx, Dnajc4, Pfkfb1, Il1rapl2, Bmp5, Trank1, Ipo5, Ptprk, Ercc1, Ift43, Nsdhl, Atp1b1, Atp7a, Cyp26c1,
Rpp30, Mip, Itgae, Deptor, Pofut2, Rhbdl2, Tbc1d31, Herpud2, Naf1, Scnn1a, Ppp2r5a, Pcyox1l, Psmb8, Ltbr, Arhgap29, Vdac1, Hps5, Lancl2, C1galt1, Slc36a2, Fmn2, Ptbp2, Lyplal1, Asph, Arhgef28,
Slc36a4, Commd4, Zzef1, Dusp15, Psmg2, Toe1, Rpl27, Oplah, Xrcc5, Trappc8, Kif12, Zfp26, Gls, Gstp1, Evi5, Sema4d, Calm2, Srcin1, Rhot2, Atp5pb, Nscme3l, Ccz1, Lamb2, Gbp3, Wdtc1,
Hid1, Igbp1, U2af2, Rnase6, Kctd5, Lars1, Gorasp2, Nfkb2, Spocd1, Ktn1, Slc43a1, Agbl1, Dzip1l, Abcc6, Arpc1a, Mia3, Ppp2cb, Fam193b, Hdac8, Aldh9a1, Ttbk1, Itgb2, Plcb4, Uchl5, Zfyve9,
Prdx1, Dhh, Usp24, Tmem63a, Rragc, Chic2, Ttyh3, Nprl2, Taf11, Tusc3, Dnah14, Fam184a, Cul7, Tbc1d13, Esyt1, Tsc22d3, Knl1, Dcbld2, Phf19, Myo1b, Pof1b, Wdr4, Rpain, Exoc3l, Meis3,
Antxr1, Ssc5d, Gpc3, Cnot1, Lmbr1l, Lrch2, Irf2, Slc5a11, Ptov1, Marchf10, Cd47, Gatad1, Pole4, Ccnb3, Abl1, Unc80, Cacna2d2, Eif2d, Afg2a, Ifrd1, Spast, Cep85, Tmem147, Znhit3, Tab3,
Fxyd4, Gapdh, Plscr1, Rab3il1, Topors, Gab3, Cd6, Cct4, S100a6, Egln3, Tmem216, Enpp1, Glmn, Cmc1, Skic8, Kif21a, Mus81, Klhl4, Tbck, Tm6sf1, Edem3, Ube4b, Nucb2, Kdm3b, Ivns1abp,
Kansl1, Abcb10, Ybx3, Trim25, Clcn3, Zscan18, Pole3, B4galt1, Slc27a4, Nln, Ikzf1, Nsd3, H2-DMb1, Dnase2a, Tigd4, Fbxo16, Mbp, Hsp90ab1, Cflar, Itgax, Susd4, Btaf1, Golgb1, Fndc3a, Emc7,
Mrc2, Lama4, Adgrv1, Kansl1l, Stab1, Ptgr2, Sulf2, Atp11a, Kdm3a, Cntrl, Pithd1, Mtmr10, Arrdc1, Sds, Tmem245, Clasp1, Bdh2, Kif6, Cpeb3, Zdhhc3, Scn3a, Adam21, Acot11, Dgkk, Zfp711,
Capg, Rragb, Hmgcs1, Rtl4, Hnrnpa3, Abcc4, Cisd1, Kif14, Whr1, Elf4, Hrob, Zbtb43, Kcnq1, Sparcl1, Lrch1, Tyw5, Zdhhc9, Accs, Slc4a7, Unc119, Csnk1a1, Parp12, Foxp3, Morc4, 6820408C15Rik,
Skp1, Clip2, Scamp1, Chka, Adcy3, Zfp219, Arfgap1, Plcg2, Ints9, Dnaaf6, Lcorl, Ccnd1, Huwe1, Slc9a1, Mapt, Golga1, Lin7a, Nuf2, Prss12, Gldn, Rapgef3, Zfp276, Fbxo11, Otulinl, Mrpl53,
Cpped1, Pip4k2a, Syde2, Lhfpl1, Snx14, Ankib1, Radil, Rspo3, Pfn2, Adcy9, Lsamp, Vps52, Hpn, Aplp1, Ppa2, Tars1, Ep300, Eif4ebp1, Cep131, Lamc2, Aff1, Slc9a8, 2900026A02Rik, Ankrd28, Golm2,
Laptm4b, Cep295, Nfasc, Chrnd, Man2a1, Klhl15, Capn12, Dgka, Setd5, Gpkow, Grm3, Pcbp4, Pgp, Trpv4, Mpst, Pde4d, Adamts8, Ythdc1, Hook1, Fam135a, Cox6a2, Tmem14c, Atp13a1, Clasrp, Pogz,
Bckdha, Lrrc74a, Pdia6, Rpl31, Sppl3, Asap3, Brpf1, Bsdc1, Atg7, Ess2, Stk26, Kri1, Gpr155, Nrg1, Zfp961, Gdap2, Fer1l5, Tespa1, Rela, Smarcad1, Polr1a, Trip12, Xirp2, Agk, Arhgef12,
Rc3h1, Fbxo9, Cibar1, Fzd3, Mpp7, Ppfia3, Ccdc22, Fkbp15, Akr1c21, Klhl32, Dpm1, Nr2c2, Ppp1r9a, Nck2, Noxa1, Gulp1, Cdh16, Tax1bp1, Adcy2, Tpcn2, Flot1, Ttll11, Emc8, Spin1, Ska3,
Rpl39, Ybx1, Pard3, Atp7b, Il1rap, Mapkapk3, Tent2, Slc3a1, Tmem219, Slc38a7, Ninj1, Cdk19, Myo19, Tln1, Srsf3, Tbc1d19, Atad5, Usp11, Renbp, Pelp1, Rbbp7, Fcer1g, Magi2, Fh1, U2surp,
Polr3d, Prrg2, Rufy3, Lrp1, Fis1, Gna14, Sppl2a, Grb14, Cimap1c, Fbf1, Susd6, Adgrg1, Nedd4, Actr5, Ajuba, Crispld2, Otud4, Flii, Lonp1, Nr2f1, Cdc25b, Lsm1, Rab26, Stac, Ncor2,
Chmp2b, Coq9, Ctdsp2, Lrr1, Gipc3, Srrm1, Nkrf, Magix, Bltp3a, Cryzl1, Ppp1r14b, Cdc73, Armcx1, Ppp1r9b, Klhl17, Wdfy4, Ggt7, Dnaaf9, Arl14ep, Lrrc14, Ganab, Lca5, Nubp1, Ankrd46, Slc2a9,
Marchf2, Idh3g, Rpl32, Tmtc1, Tut7, Ubr2, Lamtor3, Zranb2, Krt18, Pik3cb, Dkc1, Syn3, Sack1e, Pcsk5, Fbl, Lrig1, Otogl, Rgs20, Mmp7, Tlr9, Tek, Kpna4, Wdr3, Rps6kc1, Ndufa6,
Crtc1, Kdm5b, Tdrd7, Usp7, Lmo7, Ece1, Eda, Dym, Mid1ip1, Slc4a2, Tppp, Cdan1, Supt16, Fgb, Gucy1a1, Klk11, Capn1, Tmbim6, Wdpcp, H2-Pa, Steap2, Tet3, Ap1b1, Babam1, Cela3a,
Alox8, Hspg2, Elmod1, Tbc1d1, Adgrl1, Rab14, Capns1, Isyna1, Il22ra1, Npl, Tmcc1, Sap30bp, Wdr90, Sack1h, Thsd7b, Mospd1, Prps1, Wipi2, Atn1, Cyp7a1, Apbb3, Ilf2, Calu, Cald1, Haus2,
Nbas, Nudt16, Odc1, Peli1, Dbn1, Hsd11b2, Sfxn5, Pfkp, Cyp39a1, Pvalb, Apba2, Desi1, Sdsl, Ppil6, Snrnp40, Cdca8, Phtf1, Myom2, Slc7a8, Lck, Ttyh1, Pla2g4d, Acer2, Cdip1, Zfp819,
Vac14, Nelfe, Micall1, Slc16a10, Olfm2, Smurf2, Atxn7l1, Ppp2r3a, Rnh1, Uckl1, Polr2c, Pfkl, Loxl2, Tia1, Jrk, Usf1, Tex12, Cemip2, Abca2, Cbll1, Cnnm2, Trpc4ap, Cyb5r1, Hspa12a, AU021092,
Sel1l, Chd4, Anapc5, Hspa4l, Rnf144a, Hnrnpul1, Ufl1, Vps13d, Syne2, Gm15013, Tctn2, Trp53i13, Gucy2f, Hadh, Il9r, Rft1, Gdi2, Pigu, Ddost, Itga1, Dyrk1a, Btbd16, Zc3h7a, Ube2d3, Sh3pxd2b,
Aasdh, Setd7, Cobll1, Sesn3, Rsbn1l, Washc3, Ssu2, Slc43a2, Xpo6, Tcf12, Spry3, Trpm4, Anxa5, Wdfy3, Thap4, Adamts3, Elp3, Myo16, Rcor3, Vldlr, Fat3, Ifrd2, Srpra, Tenm3, Rnf187,
Mxra8, Fyb2, Dnah1, Veph1, Tgds, Med28, Epb41l4a, Prdx4, D930020B18Rik, Wdr81, Mphosph6, Rab6b, Ppp3r1, Adcy7, Vps13c, Metap1, Trim28, Atad1, Pop1, Xkr9, Golga4, Gnl2, L1cam, Aco2, Tjp1,
Crebl2, Csf1r, Arih1, Fam221a, Ift172, Bmp3, Tmem225, Zfp11, Snrnp200, Armc9, Gjb1, Dnaja2, Baiap3, Fxyd3, Foxr1, Golph3, Pappa, Nckap5l, Bcap31, Elf2, Vim, Pcyt1a, Cetn2, Trmt13, Wdr75,
Eme2, Actg1, Parp8, Ptpn12, Capzb, Armcx2, Vsig1, Diaph2, Reln, Preb, Mamld1, Sptbn2, Anxa2, Mknk1, Cacnb4, Tacc2, Mink1, Atg3, Samd11, Gnb2, Cpz, Clk2, Neurl4, Inpp5b, Tctn3,
Spopl, Hexim2, Sfswap, Dnajc8, Syt2, Dlg1, G6pc3, Nit1, Celf3, Klhl31, Nxt2, Pdzrn3, Brd9, Ddhd1, Plxnb1, Spcs3, Idh3b, Epc1, Ctif, Trim33, Cep44, Cc2d1b, Igsf9b, Rbbp6, Ralgds,
Zswim7, Gcfc2, Mios, Psmd14, Lgr4, Magoh, Acly, Traf7, Emc3, Nrg2, Twnk, Gon4l, Ttc1, Mettl8, Ulk3, Grk4, Nyx, Ttc8, Shoc1, Strn4, Dock10, Tspan7, Nemf, Cysltr1, Ptgfrn,
Lars2, Dnpep, Piezo1, Snx7, Naa35, Arhgap9, Pnpla1, Qtrt1, Ubqln1, Hacd3, Ccdc50, Fmr1nb, Caap1, 1810030O07Rik, Polr2g, Pdk3, Pde5a, Lage3, Zswim8, Tlk1, Slc4a3, Pnisr, Camk2g, Exoc1, Pabpc1,
Gmpr2, Pttg1ip, Nde1, Cdc42bpa, Slc50a1, Dlg3, Tmem131, Fmr1, Apoo, Pld2, Dnajc17, Nufip1, Szt2, Ciroz, Kif1b, Smdt1, Cyfip1, Pigr, Tmem150a, Sipa1l1, Oip5, Nhlh1, Cdpf1, Cc2d1a, Alas2,
Wnt9a, Lrp3, Ms4a7, Sart1, Shc1, Wdr27, Pold3, Myof, Tspan15, Ftsj1, Adamts13, Abce1, Pgf, Rilp, Proser1, Nalcn, Uxs1, Hsd17b14, Gm7073, Trmt2b, Ppp4r1, Eps8, Zfp213, Ebf3, Isoc2a,
Rpf2, Lrfn5, Klc1, Msrb2, Kif24, Pex19, Ube2v2, Slirp, Ncoa7, Catspere2, Bltp1, Smarcc1, Elovl2, Csmd2, Eif4a3, Rnf126, Bcs1l, Alpi, Pars2, Derl1, Wnk2, Cd151, Mkln1, Pabir2, Matn2,
Ggps1, Ccl20, Tmem218, Rcn1, Keap1, Marcksl1, Sgf29, Arhgef16, Nfix, Cope, Sh2d5, Hdx, Hdac7, Hapln1, Ager, Rab11fip4, Cert1, Zfp628, Nudt10, Colec12, Dusp19, Ears2, Il17re, Ssbp4, Maoa,
Prdm2, Cers4, Cdh23, Slc68a1, Topbp1, Gpc4, Cftr, Rgl3, Zmiz2, Dtx2, Dkk3, Otud6b, Gtf2a2, Exoc6b, Slc22a13b, Epb41l3, Cped1, Rab9b, Scn1a, Zgrf1, Rptor, Cmtm7, Ptbp1, Hdac4, Pgrmc1,
Cacng6, Arhgef40, Hp1bp3, Map4k5, Hspb1, Pgm3, Gnai2, Gabarapl1, Col1a2, Lclat1, Zfp317, Uba2, Vps28, Rbm10, Aspscr1, Gprasp3, Parp1, Arpp21, Dtwd2, Cfp, Dennd6b, Npc1l1, Pfkfb3, Yipf5, Tars2,
Pdzd11, Lat, Vps16, Trim8, Usp14, Abtb1, Fbxl16, Clrn2, Tmem14a, Cyp2d22, Vwf, Rp2, Rps5, Draxin, Atat1, Nat1, Zfp182, Osbpl9, Npr1, Ndufa9, Anks1, Slc35f3, Gbe1, Ggcx, Sting1,
Ppargc1b, Lcn10, Acsl1, Col5a3, Nr3c2, Spire1, Gaa, Ccdc12, Top2a, Mad2l1bp, Ampd3, Tmem54, Stt3b, Babam2, Tbx22, Tmem167, Zdhhc20, Trim55, Brcc3, Tra2b, Ncoa1, Slc6a6, Slc66a1, Unc5cl, Vars2,
Rlim, Gpc6, Tasor, Bpgm, Nasp, Rcc1, Pudp, Dnajb6, Zfpm1, Plekhg2, Ncoa6, Tor2a, Kntc1, Fastk, Sgsm3, Sdk2, Commd7, Fundc1, Uri1, Rab34, Dctd, Kif3c, Ddrgk1, Ptn, Gfm1,
Mapk1, Tgfbr3, Csmd3, 9430015G10Rik, Polm, Bbx, Chac1, Gdf15, Terf1, Scfd2, Kcnn3, Etf1, Cdc14b, Msi2, Top2b, Emg1, Zdhhc23, Zfp521, Mrps22, Hk3, Rif1, Fdxacb1, Ilk, Adcy5, Hoxa11,
Cage1, Herc3, Clmn, Wdr41, Tulp1, Atp2b3, Ddx46, Dennd5a, Hnrnpa2b1, Ampd2, Itgb1, Smg1, Cxxc1, Lsm8, Dock7, Batf3, Sgo1, Eif3a, Aknad1, Dhx8, Mapkapk2, Hprt1, Fam8a1, Tjp3, Synj2,
Hdc, Mcph1, Stk32a, Pcdh11x, Lamb3, Tnks, Prrc2c, Vps18, Irx1, Mtmr4, Rapgef5, Stx11, Apbb2, Ndrg4, Gltpd2, Axin1, Myo5b, Tmed9, Trpm7, Ephb6, Mapk14, Brox, Cdkn2aip, Mpdu1, Pi4k2a,
Atp2c1, Nae1, Htr2c, Tmem201, Abhd3, Scml4, Retsat, Runx1t1, Zfp251, Rnf121, Shf, Klhdc8b, Trmt11, Ctag2l2, Matr3, Abcd3, Chrne, Faim, Atl2, Rwdd3, Dysf, Dusp12, Nav2, Cmya5, Cpn1,
Nop53, Rnf14, Fam184b, Mcrs1, Nol6, Lsm4, S1pr1, Armcx6, Wdr46, Pdxdc1, Ppt1, Cand2, Yipf6, Erbin, Rpl4, Aldh3a2, Cdk16, Usp21, Mmp11, Nrip1, Slc25a10, U2af1, Alpl, Psmd4, Zbtb10,
Mtmr1, Acadsb, Prickle1, Zfp385b, Taok2, Gpbar1, Ctsb, Loxl3, Bod1l, Ik, Ranbp9, Rad17, Tmprss11a, Dnah3, Arhgef4, Psmd10, Ttc12, Magt1, Pgm1, Tfeb, Sgpl1, Tmem186, Fndc4, St7l, Rabgap1l

Disease: nonpapillary renal cell carcinoma
A hereditary renal cell carcinoma that has material basis in a loss of 3p13-pter sequences.
Identifier: DOID:0050387
Parent terms: is a hereditary renal cell carcinoma
